Disease: glioblastoma
Species: Homo sapiens
Database: Alliance of Genome Resources disease annotations
Description: A malignant astrocytoma characterized by the presence of small areas of necrotizing tissue that is surrounded by anaplastic cells as well as the presence of hyperplastic blood vessels, and that has material basis in abnormally proliferating cells derives from multiple cell types including astrocytes and oligondroctyes.
Identifier: DOID:3068
Synonyms: adult glioblastoma multiforme; GBM; glioblastoma multiforme; glioblastomas; grade IV adult astrocytic tumor; grade IV astrocytoma
Parent terms: is a malignant astrocytoma
Child terms with annotated genes: glioblastoma proneural subtype (1); gliosarcoma (2); brain glioblastoma multiforme (5)
Evidence codes: IAGP association of genotype and phenotype; IDA direct assay; IEA electronic annotation; IEP expression pattern; IMP mutant phenotype

Associated genes (79):
- USP51 (ubiquitin specific peptidase 51): implicated via orthology, IEA based on UBP8 (Sce)
- RPL5 (ribosomal protein L5): implicated, IAGP PMID:26892688
- RPL35A (ribosomal protein L35a): marker, IEP PMID:10880769
- STAT5A (signal transducer and activator of transcription 5A): marker, IEP PMID:31783691
- CDKN2A (cyclin dependent kinase inhibitor 2A): implicated, IMP PMID:10720483
- MIR663A (microRNA 663a): marker, IEP PMID:24523440
- SLC7A5 (solute carrier family 7 member 5): marker, IEP PMID:16496379
- ASPM (assembly factor for spindle microtubules): marker, IEP PMID:18636190
- NFKBIA (NFKB inhibitor alpha): implicated, IMP PMID:15692608
- POLE (DNA polymerase epsilon, catalytic subunit): implicated via orthology, IEA based on POL2 (Sce)
- KRAS (KRas proto-oncogene, GTPase): marker, IEP PMID:19179066
- PIK3CB (phosphatidylinositol-4,5-bisphosphate 3-kinase catalytic subunit beta): marker, IEP PMID:26956052 | implicated, IMP PMID:21188471
- MIR518B (microRNA 518b): marker, IEP PMID:28849154
- ACTR3 (actin related protein 3): marker, IEP PMID:25682201
- ADGRB1 (adhesion G protein-coupled receptor B1): marker, IEP PMID:12507886 | implicated, IDA PMID:16244591
- MIR21 (microRNA 21): implicated via orthology, IEA based on Mir21 (Rno)
- CBX6 (chromobox 6): marker, IEP PMID:24260522
- FXN (frataxin): implicated, IMP PMID:21863062
- IDH1 (isocitrate dehydrogenase (NADP(+)) 1): implicated, IAGP PMID:19765000; IAGP PMID:25495392
- TP53 (tumor protein p53): implicated via orthology, IEA based on Trp53 (Mmu)
- KDR (kinase insert domain receptor): implicated, IMP PMID:26325365
- MAP2K2 (mitogen-activated protein kinase kinase 2): marker, IEP PMID:26189368
- BRD7 (bromodomain containing 7): marker, IEP PMID:24404152
- STAT3 (signal transducer and activator of transcription 3): marker, IEP PMID:31783691
- NDRG4 (NDRG family member 4): marker, IEP PMID:22489821
- MMP2 (matrix metallopeptidase 2): marker, IEP PMID:7616276
- DMBT1 (deleted in malignant brain tumors 1): implicated, IAGP PMID:9288095
- CHI3L1 (chitinase 3 like 1): marker, IEP PMID:11161003
- PDGFRB (platelet derived growth factor receptor beta): implicated, IMP PMID:24566984
- EZH2 (enhancer of zeste 2 polycomb repressive complex 2 subunit): implicated, IMP PMID:25595591
- PGF (placental growth factor): implicated, IDA PMID:20458050
- EGF (epidermal growth factor): implicated, IAGP PMID:22481252
- FABP7 (fatty acid binding protein 7): marker, IEP PMID:15827123
- PTN (pleiotrophin): marker, IEP PMID:14692702
- NRAS (NRAS proto-oncogene, GTPase): implicated, IAGP PMID:11351043; IAGP PMID:15517309
- SERPING1 (serpin family G member 1): implicated via orthology, IEA based on Serping1 (Rno)
- HRAS (HRas proto-oncogene, GTPase): marker, IEP PMID:19179066
- MMP9 (matrix metallopeptidase 9): marker, IEP PMID:7616276
- BECN1 (beclin 1): marker, IEP PMID:20863706
- FLT3LG (fms related receptor tyrosine kinase 3 ligand): implicated, IMP PMID:18079358
- USP22 (ubiquitin specific peptidase 22): implicated via orthology, IEA based on UBP8 (Sce)
- MAP2K3 (mitogen-activated protein kinase kinase 3): marker, IEP PMID:17406030
- L1CAM (L1 cell adhesion molecule): marker, IEP PMID:20419098
- PTGS1 (prostaglandin-endoperoxide synthase 1): marker via orthology, IEA based on Ptgs1 (Rno) | marker, IEP PMID:11121536
- CPEB1 (cytoplasmic polyadenylation element binding protein 1): implicated via orthology, IEA based on Cpeb1 (Rno)
- CDK4 (cyclin dependent kinase 4): implicated, IAGP PMID:23796897
- MDM2 (MDM2 proto-oncogene): implicated, IAGP PMID:23796897
- KCNC2 (potassium voltage-gated channel subfamily C member 2): marker, IEP PMID:18474104
- LBP (lipopolysaccharide binding protein): marker, IEP PMID:31628293 | marker via orthology, IEA based on Lbp (Rno)
- ATRX (ATRX chromatin remodeler): marker, IEP PMID:27478330
- PTGS2 (prostaglandin-endoperoxide synthase 2): marker via orthology, IEA based on Ptgs2 (Rno) | marker, IEP PMID:11121536
- PDPN (podoplanin): marker, IEP PMID:16979138
- USP27X (ubiquitin specific peptidase 27 X-linked): implicated via orthology, IEA based on UBP8 (Sce)
- CTSH (cathepsin H): marker, IEP PMID:8640738
- PIK3CD (phosphatidylinositol-4,5-bisphosphate 3-kinase catalytic subunit delta): marker, IEP PMID:24523440
- ADGRL4 (adhesion G protein-coupled receptor L4): marker via orthology, IEA based on Adgrl4 (Rno) | marker, IEP PMID:23096411
- CDK6 (cyclin dependent kinase 6): marker, IEP PMID:10884881
- RB1 (RB transcriptional corepressor 1): implicated, IDA PMID:11204276
- ARRB2 (arrestin beta 2): implicated, IDA PMID:34007068
- CBX7 (chromobox 7): marker, IEP PMID:24260522
- MGMT (O-6-methylguanine-DNA methyltransferase): implicated, IAGP PMID:14669534
- CPE (carboxypeptidase E): marker, IEP PMID:22249620
- MMP7 (matrix metallopeptidase 7): marker, IEP PMID:7616276
- IL16 (interleukin 16): marker via orthology, IEA based on Il16 (Rno)
- PDGFB (platelet derived growth factor subunit B): implicated, IMP PMID:21210235
- HEATR1 (HEAT repeat containing 1): marker, IEP PMID:25126583
- E2F1 (E2F transcription factor 1): marker, IEP PMID:16264179
- CBX8 (chromobox 8): marker, IEP PMID:24260522
- PTPRB (protein tyrosine phosphatase receptor type B): implicated, IMP PMID:16489031 | marker, IEP PMID:15831233; IEP PMID:14692702
- LZTR1 (leucine zipper like post translational regulator 1): implicated, IAGP PMID:23917401
- AKT3 (AKT serine/threonine kinase 3): implicated, IDA PMID:27422127
- MAP1LC3A (microtubule associated protein 1 light chain 3 alpha): implicated, IDA PMID:24905460
- XRCC1 (X-ray repair cross complementing 1): implicated, IAGP PMID:18330515
- CTSB (cathepsin B): marker, IEP PMID:17898873
- ENPP1 (ectonucleotide pyrophosphatase/phosphodiesterase 1): marker, IEP PMID:21195542
- CHAF1B (chromatin assembly factor 1 subunit B): marker, IEP PMID:24039914
- TNC (tenascin C): marker, IEP PMID:16928692
- MIR31 (microRNA 31): marker, IEP PMID:22089331
- BAG3 (BAG cochaperone 3): implicated via orthology, IEA based on Bag3 (Rno)

Further genes annotated to more specific terms (5):
MIR139, SUFU, EEF2, NCAM1, LRRC32
